Cluster1, Embryonic stem cells
Homo sapiens, singleCellBase

Papers: Cerebral organoids at the air_liquid interface generate diverse nerve tracts with functional output
Tissue: Embryonic stem cells

Markers, PMID 30886407 (4):
- NRN1 (neuritin 1)
- L1CAM (L1 cell adhesion molecule)
- FEZF2 (FEZ family zinc finger 2)
- BCL11B (BCL11 transcription factor B)
